Organism: Xenopus tropicalis
Source: Gene Ontology annotations
Aspect: molecular function
Evidence codes: IBA biological aspect of ancestor; ISS sequence or structural similarity

Genes annotated directly (3):
- cpeb3 (cytoplasmic polyadenylation element binding protein 3): enables, ISS
- fmr1 (fragile X messenger ribonucleoprotein 1): enables, ISS
- rc3h1 (ring finger and CCCH-type domains 1): enables, IBA

GO term: RNA stem-loop binding
Binding to a stem-loop in an RNA molecule. An RNA stem-loop is a secondary RNA structure consisting of a double-stranded RNA (dsRNA) stem and a terminal loop.
Identifier: GO:0035613
Synonyms: RNA hairpin binding; RNA hairpin loop binding
Parent terms: is a RNA binding
